# histone H3K4me3 reader activity

Organism: Sus scrofa
Source: Gene Ontology annotations
Aspect: molecular function
Evidence codes: IBA biological aspect of ancestor; IEA electronic annotation

A histone reader that recognizes a histone H3 trimethylated at lysine 4.

Genes annotated directly: enables, IBA; IEA (7):
- ACRBP (acrosin binding protein)
- ING2 (inhibitor of growth family member 2)
- ING3 (inhibitor of growth family member 3)
- ING5 (inhibitor of growth family member 5)
- MORC3 (MORC family CW-type zinc finger 3)
- MORC4 (MORC family CW-type zinc finger 4)
- SPIN4 (spindlin family member 4)

Genes annotated directly: enables, IBA (4):
ING1, A0A480SS62, SPIN2B, SPIN1

Genes annotated directly: enables, IEA (10):
KMT2E, PHF1, PHF19, PHF2, PHF8, RAG2, SPIN3, TAF3, ZCWPW1, ZCWPW2

Identifier: GO:0140002
Parent terms: is a histone H3 reader activity
